Organism: Homo sapiens
Source: Harmonizome dataset GO Molecular Function Annotations 2023
Set type: molecular function
Association: gene-molecular function associations from curated gene annotations
Measurement: association by literature curation

Genes (17):
- CD36 (CD36 molecule (CD36 blood group))
- CDH13 (cadherin 13)
- COLEC12 (collectin subfamily member 12)
- CRP (C-reactive protein)
- LDLR (low density lipoprotein receptor)
- LIPC (lipase C, hepatic type)
- MSR1 (macrophage scavenger receptor 1)
- PCSK9 (proprotein convertase subtilisin/kexin type 9)
- PLTP (phospholipid transfer protein)
- SAMD1 (sterile alpha motif domain containing 1)
- SCARB1 (scavenger receptor class B member 1)
- SCARF1 (scavenger receptor class F member 1)
- SORL1 (sortilin related receptor 1)
- STAB1 (stabilin 1)
- STAB2 (stabilin 2)
- THBS1 (thrombospondin 1)
- TREM2 (triggering receptor expressed on myeloid cells 2)

Gene list: low-density lipoprotein particle binding
Interacting selectively and non-covalently with a low-density lipoprotein particle, a lipoprotein particle that is rich in cholesterol esters and low in triglycerides, is typically composed of APOB100 and APOE, and has a density of 1.02-1.06 g/ml and a diameter of between 20-25 nm. (Gene Ontology, GO_0030169)
Link: http://amigo.geneontology.org/amigo/term/GO:0030169
